microRNA set: GO0004180 carboxypeptidase activity
Species: Mus musculus
Database: miEAA, miRWalk GO mature

microRNAs (4):
- mmu-miR-140-5p
- mmu-miR-17-5p
- mmu-miR-324-3p
- mmu-miR-34b-5p
